Set: nuclear DNA-directed RNA polymerase complex (GO:0055029)
Species: Caenorhabditis elegans
Database: WormEnrichr library GO Cellular Component AutoRIF Predicted zscore
Set type: genes predicted for the term from their co-expression with genes already linked to it

Genes (200):
T20F5.6, swsn-9, spr-4, pig-1, inx-3, orc-3, C41D11.3, dpy-28, prp-21, orc-4, ari-1.2, glel-1, Y106G6H.6, lag-1, dut-1, parp-2, gmpr-1, hlh-2, mcm-4, T05H10.4, ulp-2, mcm-6, mrg-1, cyb-1, mcm-3,
capg-1, npp-1, plk-1, htz-1, capg-2, srrt-1, dnsn-1, lrr-1, npp-5, rad-54.L2, xpo-1, div-1, zen-4, rpb-2, sdc-1, znf-207, rnr-2, efl-1, mtr-4, cec-5, set-21, ubq-1, sup-46, F54D5.5, pola-1,
csn-4, F16B12.6, npp-11, dsh-2, tyms-1, pri-1, dscc-1, citk-2, tba-1, mcm-2, ung-1, top-2, aat-9, dnj-23, ani-1, rpa-2, syf-3, hcp-6, ceh-83, tost-1, mis-12, Y77E11A.7, T07F8.4, npp-2, ndc-80,
nasp-2, fzy-1, lin-65, C02B10.4, mcm-10, flh-1, chdp-1, gip-2, spt-5, smc-3, slc-17.2, act-2, ced-9, lin-53, Y45G5AM.7, mcd-1, npp-4, orc-5, kle-2, ccep-97, pcn-1, rpa-1, prp-17, aly-3, tlk-1,
ari-1.3, rif-1.1, skp-1, hda-3, eftu-2, pole-1, knl-1, crml-1, patr-1, cdt-1, phf-10, cdl-1, npp-19, lin-35, tba-2, rtfo-1, npp-10, C01G6.3, tag-342, wdr-5.1, erh-2, bra-2, hrpf-2, swsn-4, T19H12.2,
panl-3, ccar-1, ubr-5, mus-101, swsn-6, sut-6, ergo-1, lex-1, mbtr-1, flh-3, pbrm-1, ctf-4, icp-1, cyk-4, hrpc-1, isw-1, penr-1, rsp-6, hrpf-1, npp-8, hel-1, snfc-5, gad-1, sftb-1, mdf-2,
tdp-1, nhr-2, rba-1, wapl-1, mcm-5, rnp-6, prp-8, cdc-5L, spt-16, mcm-7, F10E9.3, mes-4, lmn-1, rsp-2, tbb-1, hsr-9, atg-16.1, rnr-1, prp-19, hcf-1, pabp-2, F28H6.4, ham-3, bub-3, rae-1,
citk-1, tim-1, cfim-2, imb-2, ran-1, fcp-1, swan-1, nrde-3, emb-5, ddx-15, swsn-2.2, F33D11.10, attf-2, gip-1, cfp-1, unc-37, dpf-3, paa-1, B0205.1, cdk-1, swsn-7, dcap-1, ccr-4, ddx-17, tftc-3
